GO term: CD40 receptor binding
Species: Gallus gallus
Database: Gene Ontology annotations
Description: Binding to CD40, a receptor found on the surface of all B-lymphocytes.
Identifier: GO:0005174
Parent terms: is a tumor necrosis factor receptor superfamily binding
Aspect: molecular function
Evidence codes: IEA electronic annotation; ISS sequence or structural similarity

Genes annotated directly (2):
- CD40LG (CD40 ligand): enables, ISS
- TRAF2 (TNF receptor associated factor 2): enables, IEA
